Noonan syndrome 5
Rattus norvegicus, Alliance of Genome Resources disease annotations

A Noonan syndrome that has material basis in mutation in the RAF1 gene.

Identifier: DOID:0060583
Synonyms: NS5
Parent terms: is a autosomal dominant disease; is a Noonan syndrome
Evidence codes: IEA electronic annotation

Associated genes (1):
- Raf1 (Raf-1 proto-oncogene, serine/threonine kinase): implicated via orthology, IEA based on RAF1 (Hsa), Raf1 (Mmu)
